GO term: negative regulation of lysosomal protein catabolic process
Species: Bos taurus
Database: Gene Ontology annotations
Description: Any process that stops, prevents or reduces the frequency, rate or extent of lysosomal protein catabolic process.
Identifier: GO:1905166
Synonyms: down regulation of cellular protein breakdown in lysosome; down regulation of cellular protein catabolic process in lysosome; down regulation of cellular protein catabolism in lysosome; down regulation of cellular protein degradation in lysosome; down regulation of lysosomal protein catabolic process; down regulation of lysosomal protein catabolism
Parent terms: is a negative regulation of protein catabolic process in the vacuole; is a regulation of lysosomal protein catabolic process
Regulates: negatively regulates lysosomal protein catabolic process
Aspect: biological process
Evidence codes: ISS sequence or structural similarity

Genes annotated directly (1):
- LAPTM4B (lysosomal protein transmembrane 4 beta): involved in, ISS
